Organism: Rattus norvegicus
Source: TFLink, small- and large-scale evidence (part 2 of 2)

Targets, continued:
Mterf3, Mtfmt, Mtfr2, Mtg1, Mthfd1l, Mthfs, Mtm1, Mtmr10, Mtmr2, Mtmr3, Mtmr7, Mtnr1a, Mtor, Mtres1, Mtrf1, Mtrr, Mtss1, Mtss2, Mtus1, Muc4, Mxd3, Mxd4, Mxi1, Myadml2, Mybbp1a,
Mybl1, Mybl2, Mybphl, Mycbp, Mycbp2, Mycn, Mydgf, Myh3, Myo10, Myo18a, Myo1a, Myo1b, Myo1c, Myo5a, Myo7b, Myo9a, Myorg, Mypop, Myrf, Mysm1, Myt1, Naa12, Naa15, Naa25, Naa40,
Naa50, Naa60, Nab2, Nabp1, Naca, Nacad, Nadk, Nadk2, Nadsyn1, Nae1, Naf1, Nagk, Naglu, Nagpa, Nampt, Nanos1, Nans, Nap1l5, Napa, Nars1, Nasp, Nat10, Nat8l, Nat9, Nav1,
Nav2, Naxe, Ncald, Ncan, Ncapd3, Ncapg2, Ncbp1, Nceh1, Nck2, Ncoa4, Ncoa5, Ncoa7, Ncor2, Ndc1, Ndrg1, Ndrg4, Ndufa11, Ndufa3, Ndufa6, Ndufa7, Ndufa8, Ndufaf2, Ndufaf3, Ndufaf4, Ndufaf5,
Ndufaf6, Ndufb10, Ndufb11, Ndufb8, Ndufv1, Nectin1, Nectin2, Negr1, Nek1, Nek2l1, Nek8, Nelfa, Nelfe, Nemp2, Net1, Neu1, Neu3, Neurl1, Neurl4, Neurod1, Nfatc1, Nfe2l2, Nfix, Nfkb2, Nfkbia,
Nfrkb, Nfx1, Nfxl1, Nfyb, Nhlrc1, Nhsl3, Niban3, Nicol1, Nip7, Nipal1, Nipsnap1, Nipsnap2, Nipsnap3b, Nkrf, Nle1, Nlgn3, Nln, Nmd3, Nmt2, Nnt, Noa1, Nob1, Noc3l, Noc4l, Noct,
Nog, Nol10, Nol11, Nol4, Nol9, Nono, Nop2, Nopchap1, Notch2, Npas2, Npat, Npc1, Npdc1, Npm3, Nppc, Nprl3, Nptn, Nr0b2, Nr1d1, Nr2c1, Nr2f6, Nr4a3, Nradd, Nrbp2, Nrg2,
Nrm, Nrsn1, Nrxn2, Nsd3, Nsdhl, Nsf, Nsfl1c, Nsg2, Nsmaf, Nsun2, Nt5c3a, Nt5dc1, Nt5dc3, Nt5e, Ntan1, Ntf4, Ntrk2, Nuak1, Nubp2, Nubpl, Nucb2, Nudcd3, Nudt10, Nudt16l1, Nudt17,
Nudt2, Nudt3, Nudt5, Nudt6, Nudt9, Nup37, Nup50, Nup58, Nup62, Nupr1, Nutf2, Nxf1, Nxn, Oard1, Oas1b, Obi1, Odad3, Odad4, Odc1, Ogfod2, Ogfod3, Ogfrl1, Onecut1, Opa1, Opa3,
Ophn1, Opn3, Opn4, Optn, Or2ak4c, Or2y1, Or52h9, Or5p79, Orai2, Orc3, Osbp2, Osbpl11, Osbpl2, Osbpl8, Osbpl9, Osgin2, Ost4, Otub1, Otud1, Otulinl, Ovol2, Oxr1, Oxsm, Oxsr1, P2ry1,
P3h2, P3h4, P4ha1, P4ha2, P4hb, Pa2g4, Pabir1, Pabpc1, Pabpc4, Pabpc5, Pacrgl, Pafah1b3, Pafah2, Pagr1, Pah, Paics, Pak1, Pak2, Pak5, Pak6, Pam16, Pan3, Pank3, Papola, Papss1,
Parg, Parn, Parp2, Parp6, Parpbp, Patl1, Patz1, Pax6, Pbld1, Pbrm1, Pbx2, Pbx4, Pc, Pcbd1, Pcbp2, Pcbp4, Pccb, Pcdh19, Pcdh20, Pcdh7, Pcdha10, Pcdha11, Pcdha12, Pcdha13, Pcdha6,
Pcdha7, Pcdha8, Pcdha9, Pcdhac1, Pcdhac2, Pcdhgc3, Pced1a, Pcgf3, Pcgf5, Pcgf6, Pcid2, Pcm1, Pcmtd2, Pcnx3, Pcsk5, Pcyox1l, Pcyt1a, Pcyt1b, Pdcd11, Pdcd2, Pdcd4, Pdcd5l1, Pdcd6, Pdcd6ip, Pdcl3,
Pde11a, Pde1b, Pde1c, Pde3b, Pde4c, Pde7a, Pdgfa, Pdhb, Pdia3, Pdik1l, Pdlim4, Pdlim7, Pdp2, Pdpn, Pdrg1, Pds5a, Pds5b, Pdzd4, Pdzd9, Pdzrn4, Pea15, Pelo, Per1, Per2, Perp,
Pet100, Pex10, Pex11b, Pex11g, Pex2, Pex3, Pex39, Pex5l, Pfas, Pfkfb3, Pfkfb4, Pfn1, Pfn4, Pgam1, Pgam5, Pgap1, Pgap6, Pgbd5, Pgm2, Pgm2l1, Pgpep1, Pgrmc2, Phactr4, Phaf1, Phax,
Phb2, Phc3, Phf1, Phf12, Phf21b, Phf23, Phf3, Phf7, Phf8, Phlda3, Phldb3, Phospho1, Phospho2, Phtf1, Phyh, Pi4ka, Pias2, Pias4, Picalm, Pick1, Pid1, Pierce2, Piga, Pigh, Pigp,
Pik3ap1, Pik3cb, Pik3r1, Pik3r2, Pim2, Pink1, Pip4p1, Pip4p2, Pip5k1b, Pip5k1c, Pitpnb, Pitrm1, Pkd1, Pkd2l2, Pkig, Pklr, Pkm, Pkmyt1, Pknox2, Pla2g12a, Plac8, Plcb3, Plcg1, Pld2, Plec,
Plekha1, Plekha7, Plekhb2, Plekhf2, Plekhg5, Plekhj1, Plekhm1, Plekho1, Plekhs1, Plin2, Plin5, Plk2, Plod3, Plpp1, Plpp5, Plpp6, Plpp7, Plppr1, Plppr3, Pls1, Plscr3, Pm20d2, Pml, Pmm1, Pmm2,
Pms2, Pnma8b, Pno1, Pnpla8, Pnpo, Pnrc1, Poc1b, Podxl, Pofut2, Pola2, Pold2, Poldip2, Poldip3, Polg, Polh, Polk, Polm, Polr1d, Polr1g, Polr2b, Polr2c, Polr2e, Polr2f, Polr3e, Polr3f,
Polr3h, Polr3k, Polrmt, Pomt1, Pomt2, Pop4, Pop7, Potem, Ppa1, Ppan, Ppargc1a, Ppargc1b, Ppcs, Ppfia3, Ppfibp1, Pphln1, Ppid, Ppie, Ppip5k2, Ppl, Ppm1e, Ppm1f, Ppm1h, Ppp1cb, Ppp1cc,
Ppp1r10, Ppp1r11, Ppp1r12a, Ppp1r12b, Ppp1r12c, Ppp1r14b, Ppp1r15a, Ppp1r15b, Ppp1r17, Ppp1r21, Ppp1r2l1, Ppp1r3b, Ppp1r3c, Ppp1r3d, Ppp1r8, Ppp2r2c, Ppp2r3a, Ppp2r5a, Ppp2r5b, Ppp3cc, Ppp3r1, Ppp4r4, Ppp6r1, Ppp6r3, Pptc7,
Prag1, Pram1, Prc1, Prdm1, Prdm2, Prdm4, Prdx2, Prdx4, Prdx5, Prdx6, Preb, Prelid1, Prelid3a, Prelid3b, Prep, Prim1, Prkag1, Prkar2b, Prkca, Prkcb, Prkcsh, Prkd3, Prkrip1, Prlr, Prmt1,
Prmt2, Prmt5, Prodh1, Prok2, Prorsd1, Proser1, Proser2, Prpf19, Prpf3, Prpf38b, Prpf39, Prpf40a, Prpf4b, Prps1l3, Prr13, Prr3, Prr36, Prrc1, Prrg4, Prrt4, Prss23, Prtfdc1, Prxl2a, Psat1, Psd,
Psd2, Psenen, Psma5, Psma7, Psmb2, Psmb8, Psmc4, Psmc6, Psmd3, Psmd8, Psme3, Psmf1, Psmg1, Pstk, Ptar1, Ptbp1, Ptbp2, Ptcd1, Ptcd3, Ptch1, Ptchd4, Ptdss1, Ptdss2, Ptges, Ptges3,
Ptma, Ptp4a1, Ptp4a3, Ptpa, Ptpn1, Ptpn11, Ptpn2, Ptpn22, Ptpn23, Ptprf, Ptpru, Ptprv, Ptprz1, Ptrh1, Pum1, Pum2, Purg, Pus1, Pus7, Pusl1, Pwp2, Pwwp2b, Pwwp3a, Pxdn, Pxn,
Pxylp1, Pycard, Pycr1, Pycr2, Pygb, Qdpr, Qki, Qng1, Qpct, Qser1, Rab10, Rab11fip2, Rab14, Rab18, Rab23, Rab24, Rab32, Rab35, Rab36, Rab3c, Rab3gap2, Rab40b, Rab4a, Rab5if, Rab6a,
Rab8a, Rab9b, Rabep2, Rabif, Rabl6, Racgap1, Rad17, Rad21, Rad23a, Rad23b, Rad50, Rad51ap1, Rad52, Rad9a, Rai1, Rai14, Rai2, Ralgapa2, Ralgds, Ran, Ranbp1, Ranbp3, Rangap1, Rap2b, Rapgef2,
Rapgef3, Rapgef5, Rarg, Rars2, Rasd1, Rasgef1c, Rasgrf1, Rasgrp2, Rasgrp3, Rasl10a, Rasl11a, Rasl11b, Rassf1, Rassf2, Rassf3, Rassf6, Rassf7, Rassf8, Rbak, Rbbp4, Rbbp6, Rbbp7, Rbbp8, Rbfa, Rbks,
Rbm11, Rbm15, Rbm20, Rbm22, Rbm28, Rbm38, Rbm4b, Rbm7, Rbpj, Rbpms, Rcan3, Rcc1, Rcl1, Rdh13, Rdh14, Recql, Rela, Rell1, Ren, Repin1, Retreg2, Retreg3, Rex1bd, Rfx2, Rfx3,
Rfx5, Rfx7, Rgcc, RGD1306397_predicted, RGD1560723, RGD1565158, Rgl1, Rgl2, Rgr, Rgs14, Rgs16, Rgs17, Rgs2, Rgs22, Rgs9, Rhbdd1, Rhbdd2, Rhbdd3, Rhbdf1, Rhbdl1, Rhbdl2, Rhbg, Rheb, Rhobtb1, Rhog,
Rhoq, Rhot1, Rhot2, Rhov, Rhpn2, Ric1, Riiad1, Rilpl1, Rimoc1, Rin2, Ring1, Riok1, Ripk4, Rita1, Rlf, Rmc1, Rmdn3, Rmnd5a, Rnaseh1, Rnaseh2a, Rnaseh2c, Rnasek, Rnasel, Rnaset2, Rnd2,
Rnf103, Rnf11, Rnf112, Rnf114, Rnf126, Rnf128, Rnf138l1, Rnf139, Rnf144a, Rnf149, Rnf152, Rnf167, Rnf183, Rnf186, Rnf187, Rnf19a, Rnf2, Rnf216, Rnf227, Rnf41, Rnf44, Rnf5, Rnf8, Rnft2, Rnpep,
Rock1, Rock2, Rogdi, Rom1, Rpa1, Rpap2, Rpl10a, Rpl12, Rpl13, Rpl13a, Rpl14, Rpl15, Rpl22-ps2, Rpl22l1, Rpl27a, Rpl39, Rpl5, Rpl9, Rpp21, Rpp30, Rpp38, Rprd1a, Rprd2, Rps10, Rps18,
Rps2, Rps21, Rps28, Rps3a, Rps6ka1, Rps6ka3, Rps6ka4, Rps6ka5, Rps6kb1, Rps6kc1, Rpsa, Rpusd4, Rrbp1, Rreb1, Rrm2b, Rrp1b, Rsad2, Rsph3, Rspo4, RT1-A1, RT1-CE5, RT1-CE7, RT1-S2, RT1-S3, Rtca,
Rtn1, Rtn3, Rtn4, Rtn4r, Rufy1, Rufy3, Rundc3b, Runx1, Ruvbl2, Rxrb, S100a4, Saa4, Sae1, Safb, Safb2, Sall1, Samd4b, Sap130, Sap18-ps1, Sapcd2, Sar1a, Sar1b, Sars1, Sars2, Sart3,
Sbds, Sbno1, Scai, Scamp1, Scamp3, Scamp4, Scamp5, Scand1, Scarb1, Scarb2, Scg5, Scgn, Schip1, Scml4, Scn3b, Scn4a, Scnm1, Scp2, Scpep1, Scube1, Scyl3, Sdc4, Sdf4, Sdha, Sdhaf2,
Sdhaf3, Sec11a, Sec11c, Sec14l1, Sec16a, Sec16b, Sec22a, Sec23ip, Sec24a, Sec24d, Sec31a, Sec61a2, Secisbp2, Sectm1b, Selenot, Sema3e, Sema4a, Sema4b, Sema6d, Senp2, Senp3, Senp7, Senp8, Septin2, Septin4,
Septin5, Serac1, Serf1, Serf2, Sergef, Serpina1, Serpina3l, Serpina3n, Serpinb6b, Sesn1, Set, Setd1a, Setd6, Sez6, Sez6l, Sf3a1, Sf3a2, Sf3a3, Sf3b1, Sfi1, Sgcb, Sgk1, Sgpp1, Sgtb, Sh2b3,
Sh3bgrl2, Sh3bgrl3, Sh3bp1, Sh3bp4, Sh3bp5, Sh3d19, Sh3gl3, Sh3glb1, Sh3kbp1, Sh3pxd2a, Sh3rf1, Sh3yl1, Shank1, Shank2, Shank3, Shc1, Shfl, Shisa4, Shisa6, Shisa7, Shld2, Shmt2, Shpk, Shprh, Shroom4,
Siae, Siah2, Sik1, Sik2, Sik3, Sin3b, Sinhcaf, Siral1, Siral2, Sirpa, Siva1, Ska1, Skap2, Ski, Skic8, Skp1, Slain2, Slc10a4, Slc11a1, Slc12a2, Slc12a5, Slc12a6, Slc12a8, Slc12a9, Slc16a11,
Slc16a14, Slc17a9, Slc1a1, Slc1a4, Slc20a1, Slc20a2, Slc22a5, Slc23a3, Slc24a2, Slc25a1, Slc25a10, Slc25a11, Slc25a16, Slc25a18, Slc25a25, Slc25a26, Slc25a28, Slc25a3, Slc25a32, Slc25a33, Slc25a36, Slc25a39, Slc25a40, Slc25a48, Slc25a5,
Slc25a51, Slc26a2, Slc26a4, Slc26a8, Slc27a4, Slc2a1, Slc2a13, Slc2a4, Slc2a6, Slc2a8, Slc30a8, Slc31a2, Slc35a5, Slc35g1, Slc36a1, Slc37a1, Slc37a4, Slc38a1, Slc38a12, Slc38a2, Slc38a3, Slc38a6, Slc39a13, Slc39a14, Slc39a6,
Slc39a7, Slc3a2, Slc41a1, Slc49a4, Slc4a11, Slc50a1, Slc5a10, Slc5a6, Slc60a1, Slc61a1, Slc66a3, Slc68a1, Slc6a15, Slc6a17, Slc6a6, Slc75a1, Slc7a11, Slc7a2, Slc7a4, Slc7a5, Slc9a2, Slc9a7, Slco4a1, Slf2, Slit1,
Slit2, Slk, Slx4, Smad1, Smad2, Smad4, Smad7, Smagp, Smap1, Smarca4, Smarcad1, Smarcc1, Smarcc2, Smarcd1, Smc5, Smc6, Smchd1, Smg5, Smg7, Smg9, Smim12, Smim13, Smim14, Smim15, Smim19,
Smim23, Smim24, Smim3, Smim5, Smim7, Smndc1, Smoc1, Smox, Smpd2, Smpd4, Sms, Snai1, Snai3, Snap29, Snap47, Snapin, Snca, Sncb, Snd1, Snrk, Snrnp200, Snrnp27, Snrnp35, Snrpd3, Snrpg,
Snrpn, Sntg2, Snurf, Snw1, Snx17, Snx29, Snx30, Snx33, Sobp, Socs4, Soga3, Son, Sorbs2, Sorcs2, Sord, Sos1, Sos2, Sowahb, Spa17, Spag6l, Spag7, Spast, Spata13, Spcs2, Spdya,
Specc1l, Spg11, Spg7, Sphk1, Sphkap, Spidr, Spint1, Spint2, Spns1, Spns2, Spock2, Spp2, Sppl2a, Sppl2b, Spr, Spring1, Sprr1a, Sprtn, Spry1, Spry4, Spryd7, Spsb3, Spsb4, Sptan1, Sptbn4,
Sptlc1, Sqle, Srd5a1, Srd5a3, Srebf1, Srgap2, Srm, Srp19, Srp54a, Srpk3, Srpra, Srrd, Srrm1, Srsf1, Srsf3, Srsf4, Srsf6, Srxn1, Ss18, Ss18l1, Ssh3, Ssmem1, Sspn, Ssr2, Sstr1,
Sstr3, Sstr5, Ssx2ip, St18, St3gal1, St8sia1, St8sia3, Stag1, Stam, Stam2, Stambp, Stard9, Stat1, Stat3, Stat4, Stat6, Steep1, Stim1, Stim2, Stk38, Stk39, Stk40, Stox2, Stpg1, Strn,
Strn3, Stt3b, Stub1, Stx12, Stx1a, Stx4, Stx7, Stxbp3, Stxbp5, Styx, Sub1, Suco, Sugp2, Sugt1, Sult2b1, Sumf1, Sumf2, Sun1, Supt4h1, Supt5h, Supt6h, Surf4, Susd4, Susd6, Suz12,
Sv2c, Svbp, Svil, Svip, Swsap1, Sycn, Syde2, Syf2, Sympk, Syn1, Syn2, Sync, Syngr1, Syngr4, Synpo2, Sys1, Syt17, Syt7, Syt9, Tac1, Tada1, Tada2a, Tada2b, Taf12, Taf1c,
Taf1d, Taf3, Taf6l, Taf9, Tafa4, Tamm41, Tango2, Taok2, Tapbp, Tarbp2, Tars2, Tas1r1, Tas1r2, Tax1bp1, Tax1bp3, Tbc1d1, Tbc1d10b, Tbc1d13, Tbc1d14, Tbc1d15, Tbc1d20, Tbc1d30, Tbc1d5, Tbc1d9, Tbc1d9b,
Tbcel, Tbk1, Tbkbp1, Tbl2, Tbl3, Tbp, Tbpl1, Tcaim, Tcea2, Tcf25, Tcof1, Tcp11l1, Tdg, Tdrd7, Tdrp, Tecpr1, Tecpr2, Tedc2, Tef, Tek, Tekt2, Tekt4, Telo2, Tent5a, Terf2,
Tet2, Tex2, Tex22, Tex30, Tfcp2, Tfcp2l1, Tfdp1, Tgfb2, Tgfbi, Tgfbrap1, Tgs1, Thada, Thap12, Thap6, Them6, Themis, Thoc3, Thoc6, Thop1, Thrap3, Thrb, Thumpd3, Tia1, Tial1, Tigar,
Tigd3, Tigd5, Timcc, Timm10, Timm10b, Timm13, Timm21, Timm23-ps8, Timm50, Timp2, Tiparp, Tjp2, Tjp3, Tkfc, Tlcd1, Tlcd3a, Tlcd3b, Tle1, Tle2, Tle3, Tm2d2, Tm2d3, Tm6sf2, Tm9sf3, Tmcc1,
Tmcc2, Tmcc3, Tmco6, Tmed2, Tmed3, Tmed4, Tmed7, Tmed9, Tmem101, Tmem106c, Tmem107, Tmem126a, Tmem130, Tmem131l, Tmem132a, Tmem134, Tmem143, Tmem150a, Tmem151a, Tmem167b, Tmem170b, Tmem177, Tmem178b, Tmem179, Tmem179b,
Tmem181, Tmem184a, Tmem184b, Tmem184c, Tmem185a, Tmem185b, Tmem186, Tmem201, Tmem215, Tmem230, Tmem248, Tmem250, Tmem254, Tmem256, Tmem268, Tmem278, Tmem35b, Tmem38a, Tmem41a, Tmem41b, Tmem43, Tmem59l, Tmem62, Tmem63a, Tmem64,
Tmem65, Tmem68, Tmem69, Tmem70, Tmem72, Tmem80, Tmem81, Tmem86b, Tmem95, Tmem98, Tmpo, Tmsb10, Tmtc2, Tmtc3, Tmx1, Tmx2, Tmx3, Tnfaip8l3, Tnfrsf14, Tnik, Tnpo1, Toe1, Tollip, Tom1, Tom1l1,
Tomm20, Tomm6, Tomm7, Top1mt, Top3b, Tor1a, Tp53, Tp53i11, Tpd52l1, Tpm1, Tpm2, Tpm4, Tpmt, Tppp, Tprg1l, Tpst1, Tpt1, Trabd, Traf3ip3, Trappc11, Trappc13, Trex1, Trib1, Trib3, Trim13,
Trim17, Trim23, Trim25, Trim26, Trim36, Trim37, Trim46, Trim65, Trim72, Triqk, Trit1, Trmt1, Trmt10c, Trmt112, Trmt2a, Trmt5, Trmt6, Trmt9b, Trmu, Trnau1ap, Trnp1, Tsacc, Tsc22d1, Tsen2, Tsen54,
Tsg101, Tsga10, Tsku, Tsnax, Tspan14, Tspan15, Tspan3, Tspan33, Tspan5, Tsr3, Tssc4, Ttbk1, Ttc13, Ttc14, Ttc16, Ttc19, Ttc21a, Ttc38, Ttc39a, Ttc39c, Ttc39d, Ttc7a, Ttll1, Tubb3, Tubb6,
Tubg1, Tubg2, Tubgcp3, Tuft1, Tusc3, Tut7, Tvp23b, Twnk, Txndc11, Txndc12, Txndc17, Txnip, Txnl1, Txnl4a, Txnrd1, Tysnd1, U2af1, U2af1l4, Uaca, Uap1, Uap1l1, Ubac1, Ubap2l, Ube2a, Ube2d3,
Ube2g1, Ube2k, Ube2n, Ube2o, Ube2q1, Ube2q2, Ube2ql1, Ube2r2, Ube2v1l1, Ube2z, Ube3c, Ube4a, Ubfd1, Ubiad1, Ubl4a, Ubn1, Ubn2, Ubox5, Ubr2, Ubr4, Ubxn1, Ubxn4, Uchl3, Ucp2, Ufl1,
Ufsp2, Ugdh, Ugp2, Uhrf2, Ulk2, Unc13b, Unc45a, Unc50, Unc80, Unc93b1, Unkl, Upf1, Upf3a, Upk3a, Uqcc1, Uqcc2, Uqcc6, Uqcrb, Uqcrc1, Uros, Use1, Usf2, Uso1, Usp1, Usp10,
Usp13, Usp18, Usp20, Usp25, Usp27x, Usp28, Usp31, Usp36, Usp38, Usp4, Usp43, Usp46, Usp47, Usp53, Usp6nl, Usp8, Usp9x, Uspl1, Utp18, Utp20, Utp6, Uvssa, Vac14, Vamp2, Vamp4,
Vangl2, Vapa, Vapb, Vars2, Vat1, Vav2, Vav3, Vcf1, Vcpip1, Vdac1, Vdac3, Vegfa, Vegfb, Vezt, Vgll3, Vgll4, Vip, Virma, Vkorc1, Vkorc1l1, Vldlr, Vma12, Vmac, Vom1r103, Vps11,
Vps13a, Vps13c, Vps16, Vps26a, Vps26b, Vps33a, Vps4b, Vsir, Vsnl1, Vstm2a, Vstm2b, Vwa5b1, Vwa8, Wac, Wars1, Wasf2, Washc2c, Washc3, Washc4, Wasl, Wbp2, Wdfy1, Wdfy3, Wdhd1, Wdr18,
Wdr20, Wdr41, Wdr43, Wdr45b, Wdr53, Wdr7, Wdr73, Wdr75, Wdtc1, Wee1, Wfdc6a, Whamm, Whrn, Wif1, Wipi2, Wnk2, Wnk4, Wnt2b, Wnt9b, Wrn, Wsb1, Wsb2, Wtap, Wwp2, Xbp1,
Xkr4, Xkr7, Xpc, Xpnpep1, Xpo5, Xpo6, Xpo7, Xpot, Xrcc1, Xrcc2, Xrcc5, Xrra1, Xxylt1, Yaf2, Ybx1, Ydjc, Yeats4, Yif1a, Yipf4, Yipf6, Yju2, Ykt6, Ypel2, Yrdc, Ythdf1,
Ywhag, Ywhah, Ywhaq, Ywhaz, Zbtb10, Zbtb12, Zbtb17, Zbtb24, Zbtb25, Zbtb41, Zbtb42, Zbtb44, Zbtb49, Zbtb5, Zbtb7a, Zbtb8os, Zc2hc1c, Zc3h12a, Zc3h14, Zc3h15, Zc3h18, Zc3h8, Zcchc17, Zcchc3, Zcrb1,
Zdhhc12, Zdhhc13, Zdhhc16, Zdhhc17, Zdhhc2, Zdhhc23, Zdhhc9, Zer1, Zfand3, Zfhx2, Zfhx4, Zfp133, Zfp142, Zfp143, Zfp148, Zfp180, Zfp207, Zfp212, Zfp24, Zfp251, Zfp275, Zfp292, Zfp296, Zfp318, Zfp335,
Zfp36, Zfp367, Zfp36l2, Zfp428, Zfp438, Zfp451, Zfp496, Zfp503, Zfp507, Zfp526, Zfp597, Zfp61, Zfp637, Zfp638, Zfp644, Zfp672, Zfp696, Zfp706, Zfp746, Zfp764l1, Zfp771, Zfp773-ps1, Zfp787, Zfp94, Zfp951,
Zfp956, Zfr, Zfr2, Zfx, Zfyve16, Zfyve19, Zfyve21, Zfyve27, Zfyve28, Zgpat, Zhx1, Zkscan2, Zkscan8, Zmat3, Zmym1, Zmym4, Zmym6, Zmynd12, Zmynd19, Zmynd8, Znfx1, Zng1a, Znhit1, Znhit6, Znrf2,
Zpbp2, Zscan12, Zswim2, Zswim4, Zswim5, Zswim7, Zswim8, Zw10, Zxdc, Zyx, Zzef1

Transcription factor: Mlxipl (MLX interacting protein-like)
